# PD139598

Organism: Homo sapiens
Source: Probes & Drugs

Targets (4):
- TGM2 (transglutaminase 2): biochemical pActivity 6.75
- TGM3 (transglutaminase 3): covalent
- F13A1 (coagulation factor XIII A chain): covalent; biochemical pActivity 5.82
- TGM1 (transglutaminase 1): biochemical pActivity 5.47
